ABplapppap
Caenorhabditis elegans, Alliance of Genome Resources curated wild-type expression

embryonic cell

Identifier: WBbt:0006434
Parent terms: is a embryonic cell

Genes expressed here (4):
- hlh-14 (Helix-loop-helix protein 14): (Nematoda Life Stage, in situ reporter) PMID:14627726
- ten-1 (EGF-like domain-containing protein;Teneurin-1;Tox-GHH domain-containing protein): (Nematoda Life Stage, in situ reporter) PMID:15936327
- egl-18 (Putative transcription factor egl-18): (Nematoda Life Stage, in situ reporter) PMID:11532911
- elt-6 (Transcription factor elt-6): (Nematoda Life Stage, in situ reporter) PMID:11532911
